Organism: Rattus norvegicus
Source: miEAA, GO Annotations indirect mature

microRNAs (12):
- rno-miR-34a-5p
- rno-miR-34a-3p
- rno-miR-130b-3p
- rno-miR-212-3p
- rno-miR-19b-3p
- rno-miR-195-5p
- rno-miR-31a-5p
- rno-miR-200a-3p
- rno-miR-132-3p
- rno-miR-350
- rno-miR-24-3p
- rno-miR-101a-3p

microRNA set: negative regulation of canonical Wnt signaling pathway (GO:0090090)
